# Slc36a1

Organism: Mus musculus
Source: miEAA, miRTarBase mature

microRNAs (4):
mmu-miR-19b-3p mmu-miR-26a-5p mmu-miR-377-3p mmu-miR-17-5p
